SESN3 (Homo sapiens): relations recorded in curated interaction databases

SESN3 interacts with DSCR9 (IntAct) [PMID 35914814]; ELAVL1 (BioGRID) [PMID 19322201]; MIOS (BioGRID) [PMID 25263562]; MYCBP2 (IntAct/BioGRID) [PMID 26186194, 28514442, 33961781]; NPRL3 (IntAct/BioGRID) [PMID 25263562]; PRKN (BioGRID) [PMID 35256949]; RNF2 (BioGRID) [PMID 24457600]; SESN1 (DIP) [PMID 26449471]; SESN2 (DIP) [PMID 26449471]; WDR24 (IntAct/DIP/BioGRID) [PMID 25263562, 26449471]; WDR59 (IntAct/BioGRID) [PMID 25263562]; ZFP1 (IntAct/BioGRID) [PMID 26186194, 28514442, 33961781].